Gene set: NFYB human tf ARCHS4 coexpression
Species: Homo sapiens
Database: Enrichr library ARCHS4 TFs Coexp
Set type: genes whose expression correlates most with the named gene across public RNA-seq samples
Resource: http://amp.pharm.mssm.edu/archs4

Genes (299):
SNRPG PPIL4 CRIPTO PSMA4 NASP TAF9 CENPN G2E3 HSPD1 ZC3H15 ESF1 MRPL32 TOMM5 SKA2 HMGB1 PAIP2 HELLS PTBP2 DPYSL2 HPF1 MND1 COXFA4 H2AZ1 HACD3 ZNF567
EIF1B HMGB2 CENPQ ZNF770 KPNA2 DCAF13 MRPL13 GTF2E1 SRP14 CENPU HNRNPA2B1 MED21 PRPF40A MPHOSPH6 DPY30 PRDM14 HAT1 ANKRD18CP TERF1 BCAT1 ILF2 VRK1 RAMAC PPIL1 NR6A1
HAUS6 PPAT HDAC2 UBE2N PCLAF GMPS ARFIP1 RTRAF TXNDC17 HNRNPA1 MAD2L1 RPP30 UBE2V2 ADGRL2 TIMM8B C11orf58 LSM6 TCEAL8 ZIC2 NLGN4X ZNF738 CEBPZ CENPE WDR12 CCDC138
RFC4 DEPDC1B ZFP42 EXTL2 SRP9 TAF1A HAUS1 UBE2T BTF3L4 SGO1 LDHB NUP37 GCSH MGST1 UBLCP1 ZNF714 SNRPF PARPBP PSMD14 EIF1AX MRPL39 SKP1 AC022182.2 RBIS ORC5
SUB1 MRPL47 TATDN1 CXADR UGP2 GTF2F2 NAE1 RRP15 NIFK GMNN TMSB15A RPA3 EXOSC8 RP11-240B13.2 PFDN4 LIX1 NUSAP1 CKS1B PSMA3 CBX5 FASTKD2 CIAO2A COX7C TMA7 TSN
NCBP2 NUDT21 ZNF43 AK6 NUFIP1 SUV39H2 SEM1 NAA15 BCCIP BEX3 GTF2A2 SEPTIN7 PAICS EIF4E RSL24D1 AZIN1 UBE2E3 PSMB5 GINS2 RCN2 RBMX EEF1E1 STMN1 SMN2 PFN2
ZNF730 XRCC5 CALM2 SSB RAD51AP1 BUB3 SMC3 L1TD1 SLC7A3 ENY2 SMARCAD1 CCT2 CCNB2 NAP1L1 CKS2 DCP2 NPM1 TRIM59 FDFT1 SNRPN TRIAP1 HMGB3 SSBP1 HNRNPR SF3B6
GTF3C6 TMEM167A MORF4L1 TBPL1 ADH5 PSAT1 CETN3 SALL4 KNOP1 FKBP3 TIPIN LYPLA1 TMX1 MRPL42 HSPE1-MOB4 RBPJ GULP1 WTAP KIF20B PRIM1 GEMIN2 CCNG1 SRSF10 PSIP1 NANOG
METAP2 CDK1 NOP58 PUM3 RFC3 DCPH1 GINS1 MRPS17 ZNF22 NUDT10 SRSF7 FANCL ESCO1 ZNF732 POLR3G TPRKB SUMO1 SAAL1 NDUFB6 PTGES3 ZNF253 ANP32E PIMREG PIGF HNRNPDL
ATP5MK CCT8 CRIPTO3 SUMO2 MRPS18C TSPAN6 BIRC5 DNAJC19 EXOSC9 PSMA2 SET RAD1 TTK VBP1 DPH5 DDIAS HIKESHI BRIX1 CENPK LSM3 SNRPA1 CNMD TRMT10C SINHCAF MSH2
MRPL50 MMADHC BEND3 TET1 BARD1 MMS22L LSM12 PSMB6 KIF15 RP11-15H20.8 KLHL23 PTMA RBX1 SRSF3 HMGN3 COX16 IDH1 SLC16A1 ARRDC3 BZW1 JADE1 DPPA4 LSM5 SNRPB2 TBL1XR1
VASH2 TCP1 GGCT ERCC6L TIMCC RAN ACAT2 EXOSC7 SLC39A10 RPL39L USP44 NUDT15 FBXO5 POMP TMEM258 SNRPD1 SARNP ABRACL NDUFAF4 OSTC MAGOHB SGO2 CNIH4 HSPE1
